PMC9646482-mmc18.xlsx-ST18 triangulation-Unnamed 2 ST18
Homo sapiens, Enrichr library Rummagene transcription factors

Study: PMC9646482
Set type: gene sets mined from supplementary tables of open-access papers
Resource: https://rummagene.com/

Genes (18):
TNFSF12-TNFSF13, SERPINF1, IL7R, F7, B4GALT6, ABO, KLKB1, ACE, ERAP1, LY75, F11, ECM1, TNFSF12, CD248, LY75-CD302, AIF1, CD109, SERPINE2
